Organism: Homo sapiens
Source: Harmonizome
SNP-phenotype associations curated by ClinVar users from various sources

Macrocephaly, macrosomia, facial dysmorphism syndrome: RNF135
Usher syndrome, type 1B: MYO7A
Curry-Hall syndrome: EVC2
  Acrofacial dysostosis, Weyers type (WAD) is a rare ectodermal dysplasia syndrome with bone abnormalities, characterized by postaxial polydactyly, onychodystrophy, dental anomalies, and a mild short stature associated with normal intelligence. (Orphanet Rare Disease Ontology, Orphanet_952)
Charcot-Marie-Tooth disease, type 2N: AARS1
NEUROPATHY, HEREDITARY SENSORY, TYPE IF: ATL3
Microcephaly, normal intelligence and immunodeficiency: NBN
Epilepsy, familial adult myoclonic, 5: CNTN2
Lactate dehydrogenase b deficiency: LDHB
Autoimmune lymphoproliferative syndrome, type 1a: FAS
Lowe syndrome: OCRL
Vitreoretinochoroidopathy dominant: BEST1
Peroxisomal fatty acyl-coa reductase 1 disorder: FAR1
Familial erythrocytosis, 1: EPOR
Orofaciodigital syndrome xiv: C2CD3
Split-hand/foot malformation 1 with sensorineural hearing loss: DLX5
Cataract 6: EPHA2
Roberts-SC phocomelia syndrome: ESCO2
Charcot-Marie-Tooth disease, type 4G: HK1
  Charcot-Marie-Tooth disease, type 4G (CMT4G) is a demyelinating CMT peripheral sensorimotor polyneuropathy. (Orphanet Rare Disease Ontology, Orphanet_99953)
Bardet-Biedl syndrome 15: WDPCP
Isolated 17,20-lyase deficiency: CYP17A1
Epileptic encephalopathy, early infantile, 21: NECAP1
Hypomyelination and Congenital Cataract: HYCC1
Spondyloepimetaphyseal dysplasia, Missouri type: MMP13
  A spondyloepimetaphyseal dysplasia that has_material_basis_in mutations in the MMP13 gene which results_in a pear-shaped vertebrae, abnormal metaphyseal changes, and genu varum deformities. (Human Disease Ontology, DOID_0080030)
Frontotemporal dementia, ubiquitin-positive: GRN
Hypogonadotropic hypogonadism 13 with or without anosmia: KISS1
Hidradenitis suppurativa, familial: NCSTN
Fanconi anemia, complementation group O: RAD51C
Craniofacial dysmorphism, skeletal anomalies, and mental retardation syndrome: TMCO1
Hyperornithinemia-hyperammonemia-homocitrullinuria syndrome: SLC25A15
Noonan syndrome 8: RIT1

Collection: ClinVar Gene-Phenotype Associations
